Organism: Homo sapiens
Source: MSigDB 2026.2.Hs, GO biological process

Members (7):
ABCC6 ALPL ANKH EDNRB FGF23 HNRNPD PHEX

Gene set: GOBP_RESPONSE_TO_SODIUM_PHOSPHATE
response to sodium phosphate
Exact source: GO:1904383
